GO term: regulation of fatty acid transport
Species: Bos taurus
Database: Gene Ontology annotations
Description: Any process that modulates the frequency, rate or extent of fatty acid transport.
Identifier: GO:2000191
Parent terms: is a regulation of lipid transport; is a regulation of organic acid transport
Regulates: regulates fatty acid transport
Child terms with annotated genes: regulation of icosanoid secretion (5); regulation of long-chain fatty acid import into cell (4); negative regulation of fatty acid transport (3); positive regulation of fatty acid transport (4)
Aspect: biological process
Evidence codes: IBA biological aspect of ancestor; ISS sequence or structural similarity

Genes annotated directly (2):
- REPIN1 (replication initiator 1): involved in, ISS; IBA
- ZNF579 (zinc finger protein 579): involved in, IBA

Further genes annotated to more specific terms (9):
- THBS1 (thrombospondin 1)
- AVPR1B (arginine vasopressin receptor 1B)
- SYK (spleen associated tyrosine kinase)
- PLA2R1 (phospholipase A2 receptor 1)
- EPRS1 (glutamyl-prolyl-tRNA synthetase 1)
- AKT1 (AKT serine/threonine kinase 1)
- TNFRSF11A (TNF receptor superfamily member 11a)
- IRS2 (insulin receptor substrate 2)
- TNFSF11 (TNF superfamily member 11)
